histone H4K12 acetyltransferase activity
Nakaseomyces glabratus CBS 138, Gene Ontology annotations

Catalysis of the reaction: acetyl-CoA + histone H4 L-lysine (position 12) = CoA + histone H4 N6-acetyl-L-lysine (position 12).

Identifier: GO:0043997
Synonyms: histone acetylase activity (H4-K12 specific); histone acetyltransferase activity (H4-K12 specific); histone H4-K12 acetyltransferase activity; histone lysine N-acetyltransferase activity (H4-K12 specific)
Parent terms: is a histone H4 acetyltransferase activity
Aspect: molecular function
Evidence codes: IEA electronic annotation

Genes annotated directly (1):
- CAGL0L09042g: enables, IEA
